Organism: Homo sapiens
Source: Harmonizome dataset HuGE Navigator Gene-Phenotype Associations
Set type: phenotype
Association: gene-phenotype associations by automated GWAS curation
Measurement: genetic association by text-mining

Genes (324):
ABO, ACACA, ACACB, ACTN1, ADCY1, ADCY2, AGER, AKNA, AKT3, ALPL, ANGPT2, APEX1, ASH1L, ATM, AURKA, BARD1, BHMT, BIRC5, BRCA1, BRCA2, BRIP1, CASP8, CBFB, CCND1, CCR2,
CCR5, CD226, CD28, CD80, CD83, CD86, CDC42, CDC6, CDH1, CDK4, CDKN1A, CDKN2A, CFB, CFI, CGN, CHRNA5, CHRNA9, CHRNB1, CIITA, CLCN7, CLDN10, CLPTM1L, CRP, CSF2, CSF2RB,
CSNK2A1, CSNK2A2, CTLA4, CTNNA3, CTSS, CXCL12, CXCL8, CXCR1, CXCR2, CYBA, CYP1A1, CYP1B1, CYP2A6, CYP2D6, CYP2E1, DDX1, DNMT3B, EBLN2, EGF, EGFR, ELF3, EP300, EPB41L2, EPB41L3, EPCAM,
EPHX1, ERBB2, ERBB3, ERBB4, ERCC1, ERCC2, ERCC5, EXO1, EXOC1, EXOC4, FANCA, FANCC, FANCL, FAS, FASLG, FBXW7, FCGR2A, FCGR3A, FHIT, FPR3, GBE1, GGH, GNAQ, GPX1, GRB2,
GRM1, GRM5, GSTM1, GSTM3, GSTP1, GSTT1, HFE, HGF, HIF1A, HLA-A, HLA-B, HLA-C, HLA-DOB, HLA-DPA1, HLA-DPB1, HLA-DPB2, HLA-DQA1, HLA-DQA2, HLA-DQB1, HLA-DQB2, HLA-DRA, HLA-DRB1, HLA-DRB3, HLA-DRB5, HLA-G,
HP, HTR2A, ICOS, IFNA17, IFNG, IFNGR1, IFNGR2, IL10, IL10RA, IL10RB, IL12A, IL12B, IL12RB1, IL12RB2, IL13, IL13RA1, IL13RA2, IL15, IL16, IL17A, IL17F, IL18, IL1A, IL1B, IL1RN,
IL2, IL3, IL4, IL4R, IL6, IRF1, IRF3, ITGB2, ITPKC, ITPR1, ITPR2, ITPR3, JAK1, JAK2, JAK3, JAM3, KDR, KIR2DL1, KIR2DL2, KIR2DL3, KIR2DL4, KIR2DS4, KIR3DL1, KIR3DL2, KIR3DL3,
KLRK1, KRAS, LAMB3, LAPTM4B, LIG1, LIG4, LOX, LTA, MAGI1, MAGI2, MAGI3, MAP2K4, MAP2K5, MAPK1, MBD4, MBL2, MCAT, MDM2, MGMT, MICA, MICB, MIR100, MIR124-1, MIR124-1HG, MIR146A,
MIR196A2, MIR218-2, MIR26A1, MIR27A, MIR499A, MMP1, MMP14, MMP2, MMP7, MMP9, MPO, MSH6, MT-TD, MT-TK, MTHFD1, MTHFR, MTR, MTRR, MYH13, MYH7B, NAT2, NBN, NELFE, NFE2L2, NFKB1,
NFYC, NOS2, NOS3, NPAT, NQO1, NRAS, OGG1, OLAH, PARD6G, PARP1, PATJ, PCNA, PDCD1, PDGFC, PDGFD, PDGFRA, PIGK, PIGN, PIK3CA, PLAU, PLAUR, PLCB1, PLCB4, PLG, PMS1,
POLI, PPP2R1B, PPP2R2B, PRDX3, PRKCA, PRKCE, PRKCH, PRKCQ, PRKG1, PSMB8, PSMB9, PSMD6, PTGS2, QDPR, RAD51, RAD52, RAD54B, RAF1, RB1, REV1, RFC1, RHO, RNASEL, RPS19, RTN4,
RYBP, SDCCAG8, SELP, SERPINE1, SHQ1, SIPA1, SLC11A1, SLC19A1, SLC25A26, SLIT3, SMAD7, SOD2, SOS2, SPP1, ST3GAL4, ST6GAL1, STAT1, STAT3, STAT5B, STAT6, STK11, SULT1A1, SULT1A2, TAP1, TAP2,
TAPBP, TCEAL1, TERT, TGFB1, TGFBR1, THOC7, TJP2, TLR2, TLR3, TLR4, TLR9, TMC6, TMC8, TMF1, TNF, TNFAIP8, TP53, TP73, UGT1A1, VEGFA, XPC, XRCC1, XRCC2, XRCC3

Gene list: Uterine Cervical Neoplasms
